Organism: Homo sapiens
Source: GenCC gene-disease validity submissions

Genes (1):
- OTOGL (otogelin like): strong (autosomal recessive, Labcorp Genetics (formerly Invitae)) PMID:141578 PMID:171932; definitive (autosomal recessive, Laboratory for Molecular Medicine); definitive (autosomal recessive, G2P) PMID:23122586; strong (autosomal recessive, PanelApp Australia) PMID:23122586 PMID:23850727

Disease: autosomal recessive nonsyndromic hearing loss 84B
Identifier: MONDO:0013984
